Organism: Rattus norvegicus
Source: Gene Ontology annotations
Aspect: biological process
Evidence codes: IBA biological aspect of ancestor; IDA direct assay; IEA electronic annotation; ISO sequence orthology; ISS sequence or structural similarity

Genes annotated directly (11):
- Ace: involved in, ISS; IBA; ISO
- Ace2: involved in, IBA; IEA; ISO
- Ace3: involved in, IBA
- Anpep (alanyl aminopeptidase, membrane): involved in, IBA; ISO
- Atp6ap2 (ATPase H+ transporting accessory protein 2): involved in, ISO
- Cpa3 (carboxypeptidase A3): involved in, ISO
- Enpep (glutamyl aminopeptidase): involved in, IBA; ISO
- Mme (membrane metallo-endopeptidase): involved in, IEA; ISO
- Prcp (prolylcarboxypeptidase): involved in, IEA; ISO
- Prep (prolyl endopeptidase): involved in, ISO
- Ren (renin): acts upstream of or within, ISO | involved in, IDA PMID:21321306; IBA; IEA; ISO

GO term: angiotensin maturation
The process leading to the attainment of the full functional capacity of angiotensin by conversion of angiotensinogen into mature angiotensin in the blood.
Identifier: GO:0002003
Parent terms: is a peptide hormone processing; part of regulation of angiotensin levels in blood
